Lyme Disease
Homo sapiens, Harmonizome dataset DisGeNET Gene-Disease Associations

A primary bacterial infectious disease that results_in infection, has_material_basis_in Borrelia burgdorferi, which is transmitted_by blacklegged tick (Ixodes scapularis) or transmitted_by western blacklegged tick (Ixodes pacificus). The infection has_symptom fever, has_symptom headache, has_symptom fatigue, and has_symptom skin rash called erythema migrans. If left untreated, infection can spread to joints, the heart, and the nervous system. (Human Disease Ontology, DOID_11729)

Link: https://www.disgenet.org/browser/0/1/0/C0024198
Set type: disease
Association: gene-disease associations curated from genetic association studies
Measurement: genetic association by data aggregation from genome-wide association and other genetic association studies

Genes (157):
EPHA5, PTGES3, CXCL13, ARHGEF5, TTN, MAZ, MIP, NUP37, BRD4, SRI, UBXN2B, CDK5R2, GCHFR, MBL2, IRF7, EBPL, IFNA1, MAPK14, ATP6V0D1, BLZF1, ABCC8, FGF1, VCAM1, CPVL, TUFM,
LAMC2, TMED10, IFNB1, TGFB1, CD14, KARS1, NOP53, CDK5R1, HLA-DRB1, KRT10, NT5C2, ABCC11, CD68, RHOBTB2, NELFCD, TLR8, ANXA1, DCTN3, RAB22A, PNO1, NFKB1, CD28, YBX3, LOC105375355, ELK3,
RRAS, MT-CO1, IL1B, HK1, MNAT1, PLG, PDLIM7, CCR7, S100A8, GOLPH3, IL23R, MAPK1, AOC3, CD38, CD180, IL37, MAK16, RBM45, TNF, HLA-A, CD1B, PTBP1, ENO2, HIF1A, FCN2,
IFIT3, MMP9, CDCA5, PTGS2, IGH, POLD3, CD40, IL10, EEF1A1, HMGB1, FAM20C, FOXP3, CD48, CCL2, MLIP, DYNC1H1, IL22, TLR2, TNFRSF1A, DAG1, CAP1, R3HCC1L, CRP, TPT1, FN1,
CD300A, RHBDL2, PRF1, LNPEP, CANX, IL6, RAD51, HSPD1, HNRNPD, TLR5, EXOSC1, RRP1, CCL19, SELENOK, CXCL8, PRH1, MMP13, SGSM3, RBMS3, SENP6, MMP1, CALR, IL17A, CD8B, NRSN1,
SQSTM1, ENO1, FHL1, IL12A, TFPI, SERPINB6, PHB2, RAB5A, CFH, BGN, CCNH, TLR1, CXCL11, STIP1, RNMT, SRRM2, JUN, SORBS1, CHP1, IFNL1, PTGS1, DCN, TLR7, PPP1R14A, MPZ,
PRH2, IFNA13, AK6, CSF2, IFNG, HACD1, VHLL
